Gene set: PMC9807588-41698 2022 342 MOESM1 ESM.docx-0-GERMLINE MSK-IMPACT 88-GENE VERSION SIK1
Species: Homo sapiens
Database: Enrichr library Rummagene kinases
Study: PMC9807588
Set type: gene sets mined from supplementary tables of open-access papers
Resource: https://rummagene.com/

Genes (88):
ABRAXAS1, ALK, APC, ATM, BAP1, BARD1, BLM, BMPR1A, BRCA1, BRCA2, BRIP1, CDC73, CDH1, CDK4, CDKN2A, CEBPA, CHEK2, DICER1, EGFR, EPCAM, ERBB2, ERCC3, ETV6, FANCA, FANCC,
FH, FLCN, GATA2, HOXB13, HRAS, KIT, KRAS, MAX, MEN1, MET, MITF, MLH1, MRE11, MSH2, MSH3, MSH6, MUTYH, NBN, NF1, NF2, NRAS, NTHL1, PALB2, PAX5, PDGFRA,
PHOX2B, PMS2, POLD1, POLE, PTCH1, PTEN, RAD50, RAD51, RAD51B, RAD51C, RAD51D, RB1, RECQL, RECQL4, RET, RTEL1, RUNX1, SDHA, SDHAF2, SDHB, SDHC, SDHD, SMAD3, SMAD4, SMARCA4,
SMARCB1, STK11, SUFU, TERT, TGFBR1, TGFBR2, TMEM127, TP53, TSC1, TSC2, VHL, WT1, YAP1
